Organism: Caenorhabditis elegans
Source: Gene Ontology annotations
Aspect: biological process
Evidence codes: IEA electronic annotation; IMP mutant phenotype

Genes annotated directly (8):
- mog-4 (putative pre-mRNA-splicing factor ATP-dependent RNA helicase mog-4): involved in, IMP PMID:8111975; IEA
- mag-1 (Protein mago nashi homolog): involved in, IMP PMID:10656761; IMP PMID:14706697
- mog-5 (putative pre-mRNA-splicing factor ATP-dependent RNA helicase mog-5): involved in, IMP PMID:8111975; IEA
- mog-1 (putative pre-mRNA-splicing factor ATP-dependent RNA helicase mog-1): involved in, IMP PMID:8462850; IEA
- mog-2 (putative U2 small nuclear ribonucleoprotein A'): involved in, IMP PMID:21504747
- rnp-4 (RNA-binding protein rnp-4): involved in, IMP PMID:14706697
- cyn-4 (Peptidyl-prolyl cis-trans isomerase 4): involved in, IMP PMID:8111975
- mog-3 (Pre-mRNA-splicing factor CWC25 homolog): involved in, IMP PMID:20478293

GO term: feminization of hermaphroditic germ-line
The determination of female sex and sexual phenotype in the germ-line of the hermaphrodite.
Identifier: GO:0040022
Parent terms: is a hermaphrodite germ-line sex determination
